# positive regulation of gene expression (GO:0010628)

Organism: Caenorhabditis elegans
Source: WormEnrichr library Coexpression Predicted GO Biological Process 2018
Set type: genes predicted for the term from their co-expression with genes already linked to it

Genes (177):
unc-104, ten-1, mgl-3, sem-4, let-526, marc-5, cfi-1, nlg-1, ttx-1, sea-2, zfp-1, acy-1, rga-6, egl-19, che-12, elks-1, unc-79, gpa-7, syg-1, lin-59, gbb-1, cmk-1, lin-17, ptl-1, dep-1,
dgk-1, tbc-8, ptp-3, pde-1, tol-1, ckr-2, dyn-1, unc-18, pac-1, coh-1, aex-3, nhr-25, lin-14, lit-1, pmk-3, amt-3, snx-27, gcy-8, unc-31, daf-19, cpna-5, mig-10, aat-3, apa-2, unc-14,
syd-1, plc-1, sax-3, unc-86, unc-49, dpy-23, unc-41, syd-2, daf-5, zag-1, bug-1, hst-3.2, lad-2, lrch-1, unc-13, cbp-1, pdfr-1, unc-36, unc-77, syg-2, mec-8, pkn-1, gpcp-1, unc-94, exc-7,
unc-26, F10E7.9, zfh-2, unc-10, nca-2, ncx-4, unc-80, ckk-1, myrf-2, daf-4, gpb-1, cam-1, unc-7, che-2, hda-4, pag-3, pmk-2, dyc-1, pde-4, inpp-1, madd-4, jac-1, unc-9, unc-33, zoo-1,
sup-12, pry-1, unc-53, ccb-1, nsy-1, rgs-1, spc-1, frm-3, set-16, slo-1, hif-1, jnk-1, lin-2, hlh-30, camt-1, B0198.3, jmjd-3.1, dsh-1, C24A8.6, tyra-3, cgef-1, cls-3, sma-9, M03C11.1, plx-2,
cdka-1, jph-1, egl-30, unc-70, madd-2, ser-3, dop-6, unc-103, magi-1, lim-4, stn-1, daf-1, ldb-1, sad-1, sup-26, rpm-1, afd-1, egl-2, tmc-1, mab-20, gar-2, vab-3, unc-2, hlb-1, abts-3,
daf-3, lrk-1, lgc-39, toca-1, tbx-2, rbf-1, shn-1, trp-2, mapk-15, ceh-6, unc-73, olrn-1, pde-3, qui-1, F47G4.4, glc-3, trk-1, unc-51, sol-1, tpa-1, sor-1, dop-5, cha-1, unc-44, sulp-1,
sup-37, che-3
